# cell migration involved in gastrulation

Organism: Danio rerio
Source: ZFIN single-gene phenotypes, by affected structure or process
Aspect: biological process

The migration of individual cells within the blastocyst to help establish the multi-layered body plan of the organism (gastrulation). For example, the migration of cells from the surface to the interior of the embryo (ingression).

Genes whose perturbation gives this phenotype (46):
- apela (apelin receptor early endogenous ligand): (disrupted) apela<a141/a141>; ha01Tg ZDB-PUB-140317-12; (disrupted) apela<a141/a141> (AB/TL) ZDB-PUB-140317-12
- apoa2 (apolipoprotein A-II): (disrupted) WT + MO1-apoa2 ZDB-PUB-110110-39
- apoc1 (apolipoprotein C1): (process quality) WT + MO3-apoc1 ZDB-PUB-131204-4
- arl6 (ARF like GTPase 6): (disrupted) WT + MO4-arl6 ZDB-PUB-131205-1
- bbs1 (Bardet-Biedl syndrome 1): (disrupted) WT + MO1-bbs1 ZDB-PUB-131205-1
- bbs10 (Bardet-Biedl syndrome 10): (disrupted) WT + MO1-bbs10 ZDB-PUB-131205-1
- bbs12 (Bardet-Biedl syndrome 12): (disrupted) WT + MO1-bbs12 ZDB-PUB-131205-1
- bbs2 (Bardet-Biedl syndrome 2): (disrupted) WT + MO3-bbs2 ZDB-PUB-131205-1
- bcl2l16 (BCL2 like 16): (disrupted) WT + MO1-bcl2l16 + MO4-tp53 ZDB-PUB-130903-36
- bmp2b (bone morphogenetic protein 2b): (decreased process quality) bmp2b<tdc24/tdc24> ZDB-PUB-211106-4
- cdh1 (cadherin 1, type 1, E-cadherin (epithelial)): (decreased rate) WT + MO3-cdh1 ZDB-PUB-100119-17; (decreased rate) cdh1<tx230/tx230> ZDB-PUB-100119-17; (process quality) WT + MO3-cdh1 ZDB-PUB-120106-13; 1 more
- cdt1 (chromatin licensing and DNA replication factor 1): (disrupted) AB + MO2-cdt1 ZDB-PUB-090330-4
- cfl1 (cofilin 1): (process quality) AB/TU + MO2-cfl1 ZDB-PUB-110110-17
- csk (C-terminal Src kinase): (process quality) WT + MO1-csk ZDB-PUB-061227-31
- csrp1a (cysteine and glycine rich protein 1a): (disrupted) WT + MO1-csrp1a + MO2-csrp1a ZDB-PUB-070629-32
- cthrc1a (collagen triple helix repeat containing 1a): (disrupted) AB + MO1-cthrc1a ZDB-PUB-190512-8
- ctnna1 (catenin alpha 1): (process quality) WT + MO1-ctnna1 ZDB-PUB-120106-13
- cxcl12a (C-X-C motif chemokine ligand 12a): (delayed) ha01Tg + MO3-cxcl12a ZDB-PUB-080630-12
- cxcl12b (C-X-C motif chemokine ligand 12b): (delayed) ha01Tg + MO1-cxcl12b ZDB-PUB-080630-12
- cxcr4a (C-X-C motif chemokine receptor 4a): (delayed) WT + MO5-cxcr4a ZDB-PUB-080630-12; (disrupted) ha01Tg + MO1-cxcr4a ZDB-PUB-130806-15; (delayed) ha01Tg + MO6-cxcr4a ZDB-PUB-080630-12; 3 more
- cyt1 (type I cytokeratin, enveloping layer): (disrupted) WT + MO1-cyt1 ZDB-PUB-070907-3
- def6a (DEF6 guanine nucleotide exchange factor a): (disrupted) WT + MO2-def6a ZDB-PUB-111115-2
- dhx16 (DEAH-box helicase 16): (decreased occurrence) dhx16<t792/t792> ZDB-PUB-110328-1
- diaph2 (diaphanous related formin 2): (decreased rate) WT + MO2-diaph2 ZDB-PUB-081028-11
- dkk1b (dickkopf WNT signaling pathway inhibitor 1b): (increased rate) WT + MO3-dkk1b ZDB-PUB-070303-33
- foxh1 (forkhead box H1): (disrupted) ml1Tg + MO1-foxh1 (AB/TL) ZDB-PUB-070907-3; (disrupted) WT + MO1-foxh1 ZDB-PUB-070907-3; (disrupted) WT + MO2-foxh1 ZDB-PUB-070907-3
- git2a (GIT ArfGAP 2a): (disrupted) AB + MO2-git2a ZDB-PUB-101108-1; (disrupted) AB + MO1-git2a ZDB-PUB-101108-1; (decreased rate) AB + MO1-git2a ZDB-PUB-101108-1; 1 more
- gmnn (geminin DNA replication inhibitor): (disrupted) AB + MO2-gmnn ZDB-PUB-090330-4
- gpc4 (glypican 4): (delayed) gpc4<m119/m119> ZDB-PUB-070303-33
- hs2st1a (heparan sulfate 2-O-sulfotransferase 1a): (disrupted) AB + MO1-hs2st1a ZDB-PUB-120227-9; (disrupted) AB + MO2-hs2st1a ZDB-PUB-120227-9
- itgav (integrin subunit alpha V): (disrupted) WT + MO1-itgav ZDB-PUB-100929-2; (disrupted) WT + MO3-itgav ZDB-PUB-100929-2; (disrupted) WT + MO2-itgav ZDB-PUB-100929-2
- mcu (mitochondrial calcium uniporter): (disrupted) WT + MO1-mcu ZDB-PUB-130903-36
- mkks (MKKS centrosomal shuttling protein): (disrupted) WT + MO1-mkks ZDB-PUB-131205-1
- mxtx2 (mix-type homeobox gene 2): (disrupted) ha01Tg + MO1-mxtx2 ZDB-PUB-071227-13
- pou5f3 (POU domain, class 5, transcription factor 3): (disrupted) pou5f3<m793/m793> (AB) ZDB-PUB-080218-29
- prickle1a (prickle homolog 1a): (disrupted) WT + MO1-prickle1a ZDB-PUB-030728-18
- ptpra (protein tyrosine phosphatase receptor type A): (decreased rate) ptpra<hu3334/hu3334> ZDB-PUB-100302-20
- rhov (ras homolog family member V): (disrupted) WT + MO1-rhov ZDB-PUB-100427-4
- s1pr1 (sphingosine-1-phosphate receptor 1): (disrupted) WT + MO1-s1pr1 ZDB-PUB-080826-15
- s1pr2 (sphingosine-1-phosphate receptor 2): (disrupted) WT + MO1-s1pr2 ZDB-PUB-080826-15
- smad4a (SMAD family member 4a): (decreased process quality) smad4a<fci101/fci101> ZDB-PUB-211106-4
- snai1b (snail family zinc finger 1b): (decreased rate) WT + MO1-snai1b ZDB-PUB-071108-6
- tdgf1 (teratocarcinoma-derived growth factor 1): (disrupted) tdgf1<tz257/tz257> ZDB-PUB-970210-12
- tnfsf18 (TNF superfamily member 18): (disrupted) WT + MO2-tnfsf18 ZDB-PUB-090716-24
- wnt11f2 (wnt 11, family member 2): (disrupted) wnt11f2<tx226/tx226> ZDB-PUB-080826-15; (decreased rate) WT + MO1-wnt11f2 ZDB-PUB-100302-20; (disrupted) WT + MO1-wnt11f2 ZDB-PUB-111115-2
- wnt5b (wingless-type MMTV integration site family, member 5b): (disrupted) WT + MO1-wnt5b ZDB-PUB-111115-2

Further genes annotated to more specific terms (24):
- afp4 (antifreeze protein type IV)
- alcamb (activated leukocyte cell adhesion molecule b)
- cdh2 (cadherin 2, type 1, N-cadherin (neuronal))
- cldne (claudin e)
- ezrb (ezrin b)
- has2 (hyaluronan synthase 2)
- hwa (huluwa)
- lpp (LIM domain containing preferred translocation partner in lipoma)
- lurap1 (leucine rich adaptor protein 1)
- lzts2a (leucine zipper, putative tumor suppressor 2a)
- mapkap1 (MAPK associated protein 1)
- mks1 (MKS transition zone complex subunit 1)
- myo1b (myosin IB)
- pigp (phosphatidylinositol glycan anchor biosynthesis, class P)
- pitx2 (paired-like homeodomain 2)
- porcn (porcupine O-acyltransferase)
- ppp1r12a (protein phosphatase 1, regulatory subunit 12A)
- prnpb (prion protein b)
- ptenb (phosphatase and tensin homolog B)
- ryk (receptor like tyrosine kinase)
- tbx16 (T-box transcription factor 16)
- vangl2 (VANGL planar cell polarity protein 2)
- zeb1b (zinc finger E-box binding homeobox 1b)
- zeb2a (zinc finger E-box binding homeobox 2a)

Identifier: GO:0042074
Parent terms: is a ameboidal-type cell migration; part of gastrulation
Child terms with annotated genes: establishment of cell polarity involved in gastrulation cell migration (2); mesoderm migration involved in gastrulation (2); dorsal convergence (22); mediolateral intercalation (6); cell migration involved in mesendoderm migration (9)
